Gene set: Pyomyositis
Species: Homo sapiens
Database: Enrichr library Rare Diseases AutoRIF ARCHS4 Predictions
Set type: genes associated with a disease
Resource: https://amp.pharm.mssm.edu/geneshot/

Genes (200):
A1BG, ABCB11, ABCG8, ACAA1, ACOX2, ACSM2B, ACSM5, ADH1A, ADH1B, ADH1C, ADH4, ADH6, AFM, AGT, AGXT, AGXT2, AKR1C4, ALB, ALDH4A1, AMBP, ANG, ANGPTL3, ANXA11, AOX1, APCS,
APOA5, APOC1, APOC2, APOC3, APOC4-APOC2, APOF, APOH, ARAP1, ARG1, ARSA, ASGR2, ASL, BAAT, BCL3, BHMT2, C1R, C1RL, C1S, C2, C3P1, C4A, C4B, C4BPA, C5, C6,
C8A, C8B, C9, CCL15-CCL14, CEBPB, CFB, CFH, CFHR2, CFHR3, CFHR4, CFHR5, CFI, CPB2, CTDSP1, CYP27A1, CYP2C8, CYP2C9, CYP2D6, CYP2E1, CYP4A11, CYP4A22, CYP4F2, CYP4F3, CYP8B1, DPYS,
EPHX1, F11, F12, F13B, F2, F5, F7, F9, FCGRT, FCN2, FGA, FGB, FGG, FGL1, FMO3, FTCD, FURIN, G6PC1, GAA, GAK, GJB1, GLYCTK, GNMT, GRINA, GRN,
GYS2, H6PD, HAO1, HAO2, HGD, HGFAC, HLA-A, HNF4A, HPD, HPN, HPR, HPX, HRG, HSD17B6, IL13RA1, INHBC, ITIH1, ITIH3, ITIH4, KNG1, LGALS3BP, LRG1, LRP10, MAT1A, MBL2,
MGAT1, MLXIPL, MOGS, MST1, MST1P2, MTND4P20, MVP, NAGLU, NR1H4, NR1I2, NUCB1, OAF, OGFR, ORM1, ORM2, OSGIN1, OTC, PAH, PC, PCK1, PCK2, PCYT2, PGLYRP2, PLG, PLGLB2,
PNPLA6, PON1, POR, PROC, PRODH2, PXDC1, RAB5C, RNH1, RP11-903H12.5, RP4-608O15.3, RP5-966M1.6, RXRA, SAA4, SBNO2, SDF4, SDS, SEC16B, SELENOP, SERPINA1, SERPINA4, SERPINC1, SERPIND1, SERPINF2, SERPING1, SLC22A1,
SLC22A7, SLC25A47, SLC2A2, SLC38A10, SLC38A3, SLCO1B1, STAT6, TAT, TBC1D2B, TCIRG1, TDO2, TF, TMBIM1, TMEM127, TMEM176A, TMPRSS6, TNFRSF1A, TOM1, UGT1A4, UGT2B10, UGT2B4, UGT2B7, UROC1, VNN1, VTN
